HMGB4 (Homo sapiens): relations recorded in curated interaction databases

HMGB4 interacts with APP (BioGRID) [PMID 21244100, 21832049]; CEP70 (IntAct/BioGRID) [PMID 25416956, 32296183]; IQCF5 (IntAct/BioGRID) [PMID 30021884]; KRTAP12-4 (IntAct/BioGRID) [PMID 25416956].